GO term: negative regulation of intracellular estrogen receptor signaling pathway
Species: Sus scrofa
Database: Gene Ontology annotations
Description: Any process that stops, prevents, or reduces the frequency, rate or extent of the activity of an intracellular estrogen receptor signaling pathway.
Identifier: GO:0033147
Synonyms: negative regulation of estrogen receptor signalling pathway
Parent terms: is a negative regulation of intracellular steroid hormone receptor signaling pathway; is a regulation of intracellular estrogen receptor signaling pathway
Regulates: negatively regulates estrogen receptor signaling pathway
Aspect: biological process
Evidence codes: IBA biological aspect of ancestor; IEA electronic annotation

Genes annotated directly (2):
- KANK2 (KN motif and ankyrin repeat domains 2): involved in, IBA; IEA
- ZNF366 (zinc finger protein 366): involved in, IBA; IEA

Genes annotated directly: involved in, IEA (7):
BRCA1, CDK12, CNOT1, CNOT9, LBH, TP63, VPS18
